# adult salivary gland

Organism: Drosophila melanogaster
Source: Alliance of Genome Resources curated wild-type expression

The salivary gland of the adult. It consists of two slender long, unbranched epithelial tubes of secretory epithelium that taper to form narrow ducts at their anterior end, which join to an unpaired duct (FBbt:00003137) in the neck region. The common duct connects to the salivary canal which runs through the hypopharynx and opens at its tip into the labial groove. The posterior ends of the lobes of the gland extend straight through the thorax on either side of the ventriculus and end in compact blind coils in the base of the abdomen. A suspensory muscle (FBbt:00003542) is attached to the anterior end of each lobe, near the cardia. (Miller, 1950 pg 440-1, 451).

Genes expressed here (19):
- Appl (beta amyloid protein precursor-like): (adult stage, in situ reporter) PMID:18809674
- arm (armadillo): (adult stage, in situ reporter) PMID:18809674
- CrebA (Cyclic-AMP response element binding protein A): (adult stage, transcript expression) PMID:1508208
- da (daughterless): (adult stage, in situ reporter) PMID:18809674
- dnc (dunce): (adult stage, in situ reporter) PMID:28076795
- dpp (decapentaplegic): (adult stage, in situ reporter) PMID:21962711
- Dpy-30L1 (Dpy-30-like 1): (adult stage, in situ reporter) PMID:18588663
- dsx (doublesex): (adult stage, in situ reporter) PMID:24991959; (adult stage, in situ reporter) PMID:20454565
- ebd1 (earthbound 1): (pupal stage, immunohistochemistry) PMID:21399610; (pupal stage, in situ reporter) PMID:21399610
- Lgr3 (Leucine-rich repeat-containing G protein-coupled receptor 3): (adult stage, RT-PCR) PMID:25064813
- Lgr4 (Leucine-rich repeat-containing G protein-coupled receptor 4): (adult stage, RT-PCR) PMID:25064813
- LysP (Lysozyme P): (adult stage, northern) PMID:1588905; (adult stage, transcript expression) PMID:8159165
- ptc (patched): (adult stage, in situ reporter) PMID:27229474
- sage (salivary gland-expressed bHLH): (adult stage, in situ reporter) PMID:23578928
- sbr (small bristles): (adult stage, northern) PMID:20214956
- SecCl (Secretory chloride channel): (adult stage, in situ reporter) PMID:27172217
- Thor (thor): (adult stage, in situ reporter) PMID:8725239
- Vha55 (Vacuolar H[+]-ATPase 55kD subunit): (adult stage, in situ reporter) PMID:8940044
- vvl (ventral veins lacking): (larval stage, immunohistochemistry) PMID:20457811

Identifier: FBbt:00003135
Parent terms: is a salivary gland; is a ventral ectoderm derivative; part of adult digestive system
